Gene list: Hypodontia of incisors and premolars
Species: Homo sapiens
Database: Enrichr library Rare Diseases GeneRIF Gene Lists
Set type: genes associated with a disease
Resource: https://www.ncbi.nlm.nih.gov/gene/about-generif

Genes (13):
TGFA, FGF10, IRF6, FGFR2, TGFB1, FGF3, TNF, AXIN2, FGFR1, PAX9, DSP, WNT10A, MSX1
